Organism: Homo sapiens
Source: Enrichr library Rare Diseases AutoRIF ARCHS4 Predictions
Set type: genes associated with a disease
Resource: https://amp.pharm.mssm.edu/geneshot/

Genes (200):
ABLIM2, ABRA, AC013461.1, ACTA1, ACTN2, ACTN3, ADPRHL1, ADSS1, AGL, AKAP6, ALPK3, AMPD1, ANKRD2, ANKRD23, APOBEC2, ART1, ART3, ASB10, ASB11, ASB14, ASB15, ASB2, ATP2A1, ATP2A2, BIN1,
C10orf71, CA3, CACNA1S, CACNG1, CALML6, CAND2, CAP2, CASQ1, CASQ2, CAVIN4, CH17-472G23.4, CKM, CKMT2, CLCN1, CLIC5, CMYA5, COQ8A, CORO6, COX6A2, COX7A1, CSRP3, CTNNA3, DCAF6, DES, DHRS7C,
DMD, DUSP13B, DUSP29, ENO3, FABP3, FBP2, FBXO32, FBXO40, FHL1, FHL3, FILIP1, FITM1, FXYD1, FYCO1, GPD1L, HHATL, HJV, HRC, HSPB2-C11orf52, HSPB6, HSPB7, HSPB8, JPH1, JPH2, KBTBD12,
KCNJ12, KLHL31, KLHL38, KLHL40, KLHL41, LDB3, LMOD2, LRRC14B, LRRC2, LRRC39, MB, MLIP, MSS51, MYADML2, MYBPC1, MYBPC2, MYBPC3, MYF6, MYH1, MYH2, MYH7, MYL1, MYL11, MYL2, MYL3,
MYLK2, MYO18A, MYO18B, MYOM1, MYOM2, MYOM3, MYOT, MYOZ1, MYOZ2, MYOZ3, MYPN, NEB, NEBL, NMRK2, NNT, NPY6RP, NRAP, NT5C1A, OBSCN, PACSIN3, PDE4DIP, PDLIM3, PDLIM5, PEBP4, PERM1,
PFKM, PGAM2, PGM1, PLN, PLPP7, PPDPFL, PPP1R12B, PPP1R3A, PPP1R3C, PPP2R3A, PRKAA2, PRKAG3, PROB1, PTP4A3, PYGM, RBM24, RP11-451G4.2, RP11-766F14.2, RPL3L, RPL7P3, SCN4A, SEMA6C, SGCA, SGCG, SH3BGR,
SHISA4, SLC25A12, SLC25A4, SLN, SMCO1, SMPX, SMTNL1, SMTNL2, SMYD1, SNTA1, SORBS1, SPEG, SPTB, SRL, SRPK3, STAC3, STYXL2, SVIL, SYNM, SYNPO, SYNPO2L, SYPL2, TACC2, TCAP, TCEA3,
TECRL, TMEM38A, TMEM52, TMOD4, TNNC1, TNNC2, TNNI1, TNNI2, TNNT1, TNNT2, TNNT3, TPM2, TRDN, TRIM54, TRIM63, TTN, TXLNB, UCP3, UNC45B, USP13, VGLL2, XIRP1, XIRP2, YIPF7, ZYG11B

Set: King Denborough syndrome
